ovarian dysgenesis 3
Danio rerio, Alliance of Genome Resources disease annotations

A 46 XX gonadal dysgenesis that has material basis in homozygous mutation in the PSMC3IP gene on chromosome 17q12-q21.

Identifier: DOID:0080495
Synonyms: ODG3
Parent terms: is a autosomal recessive disease; is a 46 XX gonadal dysgenesis
Evidence codes: IEA electronic annotation

Associated genes (1):
- psmc3ip (PSMC3 interacting protein): implicated via orthology, IEA based on PSMC3IP (Hsa)
